thyroid hormone binding
Bos taurus, Gene Ontology annotations

Binding to thyroxine (T4) or triiodothyronine (T3), tyrosine-based hormones produced by the thyroid gland.

Identifier: GO:0070324
Parent terms: is a hormone binding
Aspect: molecular function
Evidence codes: IBA biological aspect of ancestor; IEA electronic annotation; ISS sequence or structural similarity

Genes annotated directly (3):
- CRYM (crystallin mu): enables, IBA
- CTSH (cathepsin H): enables, ISS
- ALDH1A3 (aldehyde dehydrogenase 1 family member A3): enables, IEA
